# Usp7 (ubiquitin specific peptidase 7)

Organism: Mus musculus
Source: TransmiR v3, ChIP-seq

Level 1: binding at a predicted promoter (24):
mmu-mir-101c mmu-mir-106b mmu-mir-12187 mmu-mir-12188 mmu-mir-12191 mmu-mir-12193 mmu-mir-146b mmu-mir-1970b mmu-mir-204 mmu-mir-21a mmu-mir-25 mmu-mir-3086 mmu-mir-30a mmu-mir-5119 mmu-mir-6236 mmu-mir-688 mmu-mir-6920 mmu-mir-6926 mmu-mir-6955 mmu-mir-7065 mmu-mir-7073 mmu-mir-7661 mmu-mir-7b mmu-mir-93

Level 2: binding at a promoter supported by high-throughput data (41):
- mmu-let-7f-2
- mmu-mir-1898
- mmu-mir-1929
- mmu-mir-219b
- mmu-mir-301a
- mmu-mir-3084-1
- mmu-mir-30c-1
- mmu-mir-30e
- mmu-mir-3113
- mmu-mir-33
- mmu-mir-3535
- mmu-mir-3572
- mmu-mir-5122
- mmu-mir-6371
- mmu-mir-6418
- mmu-mir-6905
- mmu-mir-6907
- mmu-mir-6913
- mmu-mir-6952
- mmu-mir-6958
- mmu-mir-6960
- mmu-mir-6966
- mmu-mir-6967-1
- mmu-mir-6967-2
- mmu-mir-697
- mmu-mir-6984
- mmu-mir-6988
- mmu-mir-7020
- mmu-mir-7026
- mmu-mir-7028
- mmu-mir-7036a
- mmu-mir-7037
- mmu-mir-7038
- mmu-mir-704
- mmu-mir-7052
- mmu-mir-719
- mmu-mir-7237
- mmu-mir-7674
- mmu-mir-7a-1
- mmu-mir-872
- mmu-mir-98
